microRNA set: TMEM67
Species: Homo sapiens
Database: miEAA, miRTarBase mature

microRNAs (46):
hsa-miR-4745-5p, hsa-miR-7850-5p, hsa-miR-4640-5p, hsa-miR-7977, hsa-miR-5007-3p, hsa-miR-3612, hsa-miR-20b-5p, hsa-miR-223-3p, hsa-miR-650, hsa-miR-563, hsa-miR-16-1-3p, hsa-miR-183-3p, hsa-miR-6760-3p, hsa-miR-3926, hsa-miR-383-3p, hsa-miR-4481, hsa-miR-6515-5p, hsa-miR-758-5p, hsa-miR-1304-3p, hsa-miR-4452, hsa-miR-32-3p, hsa-miR-6744-3p, hsa-miR-217-5p, hsa-miR-6508-3p, hsa-miR-1227-3p,
hsa-miR-17-5p, hsa-miR-4252, hsa-miR-93-5p, hsa-miR-4775, hsa-miR-8063, hsa-miR-103a-2-5p, hsa-miR-4697-3p, hsa-miR-6730-3p, hsa-miR-20a-3p, hsa-miR-1208, hsa-miR-8069, hsa-miR-4443, hsa-miR-4757-5p, hsa-miR-4726-5p, hsa-miR-380-5p, hsa-miR-6807-3p, hsa-miR-4512, hsa-miR-20a-5p, hsa-miR-519d-3p, hsa-miR-106b-5p, hsa-miR-6878-3p
